# TOPIRAMATE

Organism: Homo sapiens
Source: Probes & Drugs

Targets (13):
- CA1 (carbonic anhydrase 1): biochemical pActivity 6.6
- CA12 (carbonic anhydrase 12): biochemical pActivity 8.42
- CA13 (carbonic anhydrase 13): biochemical pActivity 7.33
- CA14 (carbonic anhydrase 14): biochemical pActivity 5.84
- CA15: biochemical pActivity 7.11
- CA2 (carbonic anhydrase 2): biochemical pActivity 8.0
- CA4 (carbonic anhydrase 4): biochemical pActivity 5.31
- CA5A (carbonic anhydrase 5A): biochemical pActivity 7.2
- CA5B (carbonic anhydrase 5B): biochemical pActivity 7.52
- CA6 (carbonic anhydrase 6): biochemical pActivity 7.35
- CA7 (carbonic anhydrase 7): biochemical pActivity 9.05
- CA9 (carbonic anhydrase 9): biochemical pActivity 7.24
- MTCA1: biochemical pActivity 6.21
